microRNA set: WAC
Species: Homo sapiens
Database: miEAA, miRTarBase mature

microRNAs (101):
- hsa-miR-6798-5p
- hsa-miR-17-5p
- hsa-miR-383-5p
- hsa-miR-7111-5p
- hsa-miR-4717-5p
- hsa-miR-4428
- hsa-miR-4709-5p
- hsa-let-7g-3p
- hsa-miR-6825-5p
- hsa-miR-484
- hsa-miR-1247-5p
- hsa-miR-4672
- hsa-miR-33b-3p
- hsa-miR-6883-5p
- hsa-miR-3679-3p
- hsa-miR-20b-5p
- hsa-miR-519d-3p
- hsa-miR-577
- hsa-miR-331-3p
- hsa-miR-18a-5p
- hsa-miR-3934-5p
- hsa-miR-219b-3p
- hsa-miR-6756-3p
- hsa-miR-6513-3p
- hsa-miR-4763-3p
- hsa-miR-154-5p
- hsa-let-7c-3p
- hsa-miR-3190-3p
- hsa-miR-6768-3p
- hsa-miR-1207-5p
- hsa-miR-18b-5p
- hsa-let-7a-2-3p
- hsa-miR-345-3p
- hsa-miR-557
- hsa-miR-590-3p
- hsa-miR-1276
- hsa-miR-519e-3p
- hsa-miR-4522
- hsa-miR-515-3p
- hsa-miR-1249-5p
- hsa-miR-6722-3p
- hsa-miR-328-5p
- hsa-miR-6885-5p
- hsa-miR-583
- hsa-miR-450b-5p
- hsa-miR-4261
- hsa-miR-6794-5p
- hsa-miR-4772-5p
- hsa-miR-3153
- hsa-miR-3680-3p
- hsa-miR-4311
- hsa-miR-3911
- hsa-miR-595
- hsa-miR-526b-3p
- hsa-miR-6810-3p
- hsa-miR-219a-2-3p
- hsa-miR-6768-5p
- hsa-miR-5590-5p
- hsa-miR-4723-5p
- hsa-miR-106a-5p
- hsa-miR-548az-5p
- hsa-miR-764
- hsa-miR-493-5p
- hsa-miR-4728-5p
- hsa-miR-1279
- hsa-miR-5007-3p
- hsa-miR-106b-5p
- hsa-miR-125a-3p
- hsa-miR-6757-3p
- hsa-miR-424-3p
- hsa-miR-6721-5p
- hsa-miR-507
- hsa-miR-3127-3p
- hsa-miR-5584-5p
- hsa-miR-20a-5p
- hsa-miR-19a-3p
- hsa-miR-4775
- hsa-miR-6833-5p
- hsa-miR-6739-5p
- hsa-miR-6797-5p
- hsa-miR-6888-5p
- hsa-miR-6870-5p
- hsa-miR-5698
- hsa-miR-4753-5p
- hsa-miR-548t-5p
- hsa-miR-3658
- hsa-miR-6733-5p
- hsa-miR-342-3p
- hsa-miR-1909-3p
- hsa-miR-19b-3p
- hsa-miR-6780b-3p
- hsa-miR-15b-5p
- hsa-miR-6785-5p
- hsa-miR-6826-3p
- hsa-miR-4735-5p
- hsa-miR-486-3p
- hsa-miR-6801-3p
- hsa-miR-149-3p
- hsa-miR-548ad-3p
- hsa-miR-93-5p
- hsa-miR-4716-3p
